ADORA1 (Homo sapiens): relations recorded in MSigDB transcription factor motif sets

ADORA1 has its expression controlled by FOXO4; LEF1; NF1; NR3C1; PITX2; POU2F1; SPI1; STAT5B.